GO term: dimethylglycine dehydrogenase activity
Species: Sus scrofa
Database: Gene Ontology annotations
Description: Catalysis of the reaction: N,N-dimethylglycine + electron-transfer flavoprotein + H2O = sarcosine + formaldehyde + reduced electron-transfer flavoprotein.
Identifier: GO:0047865
Parent terms: is a oxidoreductase activity, acting on the CH-NH group of donors, flavin as acceptor
Aspect: molecular function
Evidence codes: IBA biological aspect of ancestor; IEA electronic annotation

Genes annotated directly (1):
- DMGDH (dimethylglycine dehydrogenase): enables, IEA; IBA
